mmu-miR-30e-5p (part 2 of 2)
Mus musculus, DIANA-TarBase v9

Targets supported by HITS-CLIP, continued:
Nanos1, Nars1, Nat1, Nat8, Nat8f1, Nbea, Nbeal1, Nbr1, Ncam1, Ncapd3, Ncapg, Ncapg2, Ncaph, Ncbp1, Ncdn, Nck1, Nck2, Nckap1, Ncoa2, Ncoa3, Ncoa6, Ncoa7, Ncor1, Ncor2, Ndc80,
Ndel1, Ndfip2, Ndrg2, Ndrg3, Ndufb5, Ndufc1, Ndufs1, Ndufs2, Ndufs4, Ndufv2, Necap1, Necap2, Nedd1, Nedd4, Nedd4l, Nedd9, Neil3, Nek4, Nek6, Nek7, Nek9, Nemp2, Net1, Neto2, Neu3,
Nf1, Nfat5, Nfatc2, Nfatc2ip, Nfatc3, Nfia, Nfib, Nfix, Nfkb1, Nfkbia, Nfu1, Nfx1, Nfxl1, Nfya, Nfyb, Ngly1, Nhlrc2, Nhsl2, Nhsl3, Nin, Nipa2, Nipal1, Nipbl, Nisch, Nkrf,
Nktr, Nlk, Nln, Nlrp10, Nmd3, Nmt1, Nmt2, Nnt, Noazfp, Nob1, Noc3l, Noct, Nol10, Nol11, Nol4l, Nol6, Nop10, Nop58, Nopchap1, Notch1, Npat, Npc1, Npepl1, Npepps, Npr2,
Nqo1, Nr1d2, Nr1h3, Nr2c1, Nr2c2, Nr3c1, Nr4a2, Nr4a3, Nr5a2, Nr6a1, Nrap, Nras, Nrbp1, Nrdc, Nrep, Nrip1, Nrn1, Nrp2, Nrxn1, Nrxn3, Nsa2, Nsd1, Nsd2, Nsd3, Nsf,
Nsg1, Nsg2, Nsl1, Nsmaf, Nt5c2, Nt5dc1, Nt5e, Ntaq1, Nucks1, Nudcd3, Nufip2, Numa1, Numb, Nup107, Nup153, Nup155, Nup160, Nup58, Nup88, Nup98, Nus1, Nvl, Nxpe3, Nxt2, Oard1,
Oas3, Oat, Obi1, Ociad1, Ofd1, Oga, Ogdh, Ogt, Ola1, Opcml, Orc3, Orc4, Orc5, Orc6, Ormdl1, Osbpl2, Osbpl5, Osbpl8, Osbpl9, Osgepl1, Ostf1, Ostm1, Otud1, Otud4, Otud5,
Otud6b, Oxct1, Oxld1, Oxr1, P2rx7, P2ry1, P2ry10b, P2ry12, P2ry4, P2ry6, P4ha1, P4ha2, Pabir2, Pabpc1, Pafah1b1, Pafah1b2, Pag1, Paics, Paip2, Pak2, Pakap, Palb2, Palld, Pals1, Pan3,
Pank1, Pank3, Panx1, Papola, Papolg, Papss2, Paqr7, Paqr9, Park7, Parm1, Parp16, Parp2, Parp3, Parp6, Parp8, Parpbp, Parva, Patl1, Patz1, Paxbp1, Paxip1, Pbdc1, Pbrm1, Pcbp2, Pcbp3,
Pccb, Pcdh10, Pcdh11x, Pcdh7, Pcdhgc3, Pcf11, Pcgf3, Pcgf5, Pcm1, Pcmtd2, Pcsk5, Pctp, Pcyt1a, Pdcd10, Pdcd4, Pdcd6ip, Pdcl, Pde12, Pde3b, Pde4b, Pde4dip, Pde7a, Pdgfra, Pdha1, Pdk1,
Pdk2, Pdk4, Pdlim1, Pdp2, Pds5b, Pdss1, Pdxdc1, Pdzd8, Pdzrn3, Pea15a, Peak1, Pecam1, Pecr, Pef1, Peli1, Per2, Pex1, Pex11a, Pex13, Pex5, Pfkfb3, Pfkm, Pfkp, Pfn2, Pgam5,
Pgap1, Pgap4, Pgbd1, Pgcka1, Pgd, Pggt1b, Pgm1, Pgm2l1, Pgp, Phactr2, Phaf1, Phc3, Pheta1, Phf19, Phf2, Phf20, Phf21a, Phf3, Phf6, Phf8, Phip, Phlpp2, Phrf1, Phtf2, Pi4k2b,
Picalm, Pid1, Piezo1, Piga, Pigb, Pign, Pigs, Pigw, Pik3c2a, Pik3c2b, Pik3c3, Pik3ca, Pik3cb, Pik3cd, Pik3r1, Pikfyve, Pim3, Pin1, Pip4k2a, Pip4k2b, Pip4p1, Pitpna, Pitpnc1, Pitpnm2, Pja1,
Pja2, Pkia, Pkm, Pkn2, Pkp2, Pkp4, Pla2g15, Pla2g4a, Pla2g6, Plaa, Plaat3, Plagl2, Plcd1, Plcg1, Plec, Plekha1, Plekha3, Plekha5, Plekhb2, Plekhf2, Plekhm3, Plekho2, Plg, Plgrkt, Plin2,
Plin4, Plk1, Plk3, Plod2, Plpp3, Plpp6, Plppr4, Plrg1, Pls3, Plxna1, Plxna2, Plxnc1, Pmaip1, Pmepa1, Pmpcb, Pnisr, Pnkd, Pnpla6, Pnpla8, Pnrc1, Poglut2, Pogz, Pola1, Pold3, Pold4,
Poldip2, Poldip3, Pole3, Poli, Polr1a, Polr1d, Polr2a, Polr2g, Polr3c, Polr3e, Polr3g, Pon2, Pon3, Pot1b, Pou2af1, Pou2f1, Pou6f1, Ppard, Ppargc1b, Pphln1, Ppib, Ppig, Ppih, Ppip5k1, Ppip5k2,
Ppm1a, Ppm1b, Ppm1e, Ppme1, Ppp1cb, Ppp1r11, Ppp1r12a, Ppp1r13l, Ppp1r15b, Ppp1r18, Ppp1r3a, Ppp1r3c, Ppp2ca, Ppp2r1a, Ppp2r2a, Ppp2r2d, Ppp2r3a, Ppp2r5c, Ppp2r5e, Ppp3ca, Ppp3cb, Ppp3cc, Ppp3r1, Ppp4r1, Ppp4r2,
Ppp4r3a, Ppp6r1, Ppp6r3, Pptc7, Ppwd1, Prc1, Prdm1, Prdm10, Prdm2, Prdm4, Prdx4, Prdx5, Prdx6, Prelid1, Prep, Prim2, Prkaa1, Prkaa2, Prkaca, Prkacb, Prkar1a, Prkar2a, Prkca, Prkcd, Prkch,
Prkci, Prkd3, Prkdc, Prkx, Prlr, Prmt1, Prmt5, Prmt6, Prnp, Prodh, Proser1, Prpf19, Prpf40a, Prpf4b, Prpf8, Prps1, Prps1l3, Prr11, Prr12, Prr36, Prrc2a, Prrc2b, Prrc2c, Prrg1, Prrt2,
Prune2, Psat1, Psd3, Psen1, Psip1, Psma1, Psma2, Psmb1, Psmb2, Psmb8, Psmc2, Psmc6, Psmd12, Psmd14, Psmd4, Psmd6, Psme4, Pspc1, Psph, Ptafr, Ptar1, Ptbp2, Ptbp3, Pten, Ptger4,
Ptges3, Ptgfrn, Ptgr3, Ptk7, Ptma, Ptp4a2, Ptpa, Ptpn11, Ptpn2, Ptpn21, Ptpn22, Ptpn3, Ptpn4, Ptpn6, Ptpn7, Ptpra, Ptprc, Ptpre, Ptprf, Ptprg, Ptprz1, Pttg1ip, Pum1, Pum2, Pum3,
Pura, Purb, Purg, Pus10, Pwp1, Pwwp2a, Pxdn, Pxn, Pycard, Qki, Qser1, R3hdm1, R3hdm2, Rab10, Rab11a, Rab11fip2, Rab11fip3, Rab12, Rab14, Rab18, Rab1a, Rab21, Rab22a, Rab23, Rab28,
Rab2a, Rab2b, Rab30, Rab32, Rab33b, Rab35, Rab3gap1, Rab3ip, Rab4b, Rab5b, Rab5if, Rab7, Rab8b, Rabac1, Rabep1, Rabgap1l, Rabggtb, Rac2, Rack1, Rad23b, Rad50, Rad51, Rad54l2, Raf1, Rai1,
Ralbp1, Ralgapa1, Ralgapa2, Ralgds, Ralgps1, Ranbp2, Ranbp9, Rap1b, Rap1gds1, Rap2b, Rap2c, Rapgef2, Rapgef4, Rapgef6, Raph1, Rarg, Rars1, Rars2, Rasa1, Rasa2, Rasa3, Rasal2, Rasd1, Rasgef1a, Rasgef1b,
Rasgrp1, Rassf1, Rassf8, Raver1, Rb1, Rb1cc1, Rbak, Rbbp6, Rbl1, Rbm12, Rbm12b2, Rbm14, Rbm15, Rbm25, Rbm26, Rbm33, Rbm39, Rbm4, Rbm47, Rbm6, Rbm7, Rbms1, Rbpj, Rc3h1, Rc3h2,
Rcan1, Rcbtb1, Rcc2, Rchy1, Rcor1, Rcor3, Rdh10, Rdh7, Rdx, Reck, Recql, Reep1, Reep3, Reep4, Rel, Relch, Rer1, Rest, Retreg1, Retsat, Rev3l, Rfc3, Rffl, Rfwd3, Rfx1,
Rfx3, Rfx7, Rfxap, Rgcc, Rgl1, Rgl2, Rgn, Rgp1, Rgs1, Rgs12, Rgs17, Rgs2, Rgs8, Rhbdd1, Rheb, Rhebl1, Rhno1, Rhob, Rhobtb1, Rhobtb3, Rhog, Rhoq, Rhot1, Rictor, Rif1,
Rigi, Rimoc1, Riok1, Ripor1, Ripor2, Rlf, Rlim, Rmnd5a, Rmnd5b, Rnasek, Rnaset2a, Rnf111, Rnf123, Rnf128, Rnf13, Rnf138, Rnf139, Rnf145, Rnf146, Rnf149, Rnf152, Rnf157, Rnf169, Rnf19a, Rnf19b,
Rnf2, Rnf213, Rnf216, Rnf217, Rnf220, Rnf38, Rnf4, Rnf44, Rnf6, Rnf7, Rnf8, Rnft1, Rngtt, Rnmt, Rnpc3, Ro60, Rock1, Rock2, Rogdi, Ropn1l, Rora, Rp2, Rpa2, Rpf1, Rpia,
Rpl4, Rplp0, Rpn1, Rpp14, Rprd1a, Rps18-ps5, Rps19, Rps6ka1, Rps6ka3, Rps6ka5, Rps6kb1, Rps6kc1, Rptor, Rrad, Rragc, Rragd, Rrm1, Rrm2, Rrp1, Rsbn1, Rsbn1l, Rsf1, Rspry1, Rtf1, Rtkn,
Rtn1, Rtn3, Rtn4, Rtn4r, Rttn, Rundc3b, Runx1, Rwdd4a, Ryk, Ryr2, S100a10, S1pr1, S2bpcox16, Sack1h, Sacm1l, Sacs, Samd4, Samd4b, Samd8, Samd9l, Samhd1, Samsn1, Samtor, Sanbr, Sap30,
Sar1a, Sar1b, Saraf, Sardh, Satb1, Sbno1, Sc5d, Scaf11, Scai, Scamp1, Scamp5, Scaper, Scara5, Scarb2, Scn1a, Scn2a, Scn2b, Scn3a, Scn8a, Scp2, Scyl2, Scyl3, Sdad1, Sdc3, Sdcbp,
Sdhd, Sds, Sec11a, Sec13, Sec14l1, Sec16a, Sec22a, Sec22c, Sec23a, Sec23b, Sec24a, Sec24c, Sec24d, Sec31a, Sec63, Secisbp2l, Seh1l, Sel1l, Sel1l3, Sele, Selenbp1, Selenoi, Selenok, Selp, Sema3a,
Sema4b, Sema4c, Sema4d, Sema6d, Sema7a, Senp2, Senp5, Senp6, Senp8, Sephs1, Septin11, Septin2, Septin6, Septin7, Serbp1, Serinc1, Serinc3, Serp1, Serpina3m, Serpina3n, Serpinb6a, Serpinb6b, Sesn1, Sesn3, Set,
Setd1b, Setd2, Setd3, Setd5, Setd7, Setmar, Setx, Sf1, Sf3a3, Sf3b1, Sfr1, Sfrp1, Sft2d2, Sfxn1, Sfxn3, Sgcb, Sgk1, Sgk3, Sgo1, Sh2b3, Sh3bgrl, Sh3bp5, Sh3glb1, Sh3kbp1, Sh3pxd2a,
Sh3rf1, Shank3, Shisa5, Shoc2, Siae, Siah1b, Siah2, Sidt2, Siglece, Sigmar1, Sik3, Sike1, Simc1, Sin3a, Sirt1, Skap1, Ski, Skic2, Skil, Skp1, Skp2, Slain1, Slain2, Slamf7, Slc10a5,
Slc10a7, Slc11a2, Slc12a2, Slc12a7, Slc16a1, Slc16a10, Slc16a3, Slc17a2, Slc19a2, Slc1a2, Slc1a3, Slc20a1, Slc22a5, Slc23a1, Slc25a12, Slc25a13, Slc25a23, Slc25a36, Slc25a40, Slc25a42, Slc25a46, Slc29a3, Slc30a1, Slc30a4, Slc30a6,
Slc30a7, Slc30a9, Slc33a1, Slc35a4, Slc35a5, Slc35b2, Slc35b3, Slc35b4, Slc35d1, Slc35d3, Slc35e1, Slc35e2, Slc35f5, Slc35f6, Slc35h1, Slc36a1, Slc36a4, Slc37a2, Slc37a3, Slc38a1, Slc38a2, Slc38a4, Slc38a7, Slc38a9, Slc39a10,
Slc39a14, Slc40a1, Slc41a1, Slc41a2, Slc43a2, Slc44a1, Slc49a4, Slc4a1ap, Slc4a3, Slc4a4, Slc4a7, Slc5a3, Slc61a1, Slc6a17, Slc6a6, Slc6a8, Slc6a9, Slc71a2, Slc72a1, Slc7a5, Slc7a6, Slc7a8, Slc9a1, Slc9a8, Slco1a1,
Slco1b2, Slco1c1, Slco4a1, Slco5a1, Slf1, Slf2, Slfn1, Slk, Slmap, Slx9, Smad1, Smad2, Smad3, Smad4, Smad5, Smad7, Smap1, Smarca5, Smarcb1, Smarcd2, Smc1a, Smc2, Smc4, Smc5, Smchd1,
Smcr8, Smg1, Smg6, Smg8, Smim14, Smim15, Smim46, Smoc1, Smpd1, Smpd2, Smu1, Smurf1, Smurf2, Snapc1, Snapc3, Snd1, Snrk, Snrpe, Sntb1, Snupn, Snw1, Snx10, Snx18, Snx2, Snx27,
Snx3, Snx30, Snx33, Snx4, Snx6, Snx8, Snx9, Soat1, Sobp, Socs1, Socs2, Socs3, Socs5, Socs6, Son, Sorbs1, Sorbs2, Sorl1, Sos1, Sox12, Sox4, Sp3, Sp4, Spacdr, Spag7,
Spag9, Spart, Spast, Spata2, Spcs3, Spdl1, Spen, Spin1, Spin4, Spns1, Spop, Spopl, Sppl2a, Spr, Spred1, Sprtn, Spry1, Spry2, Spryd3, Sptan1, Sptb, Sptbn1, Sptlc2, Spty2d1, Srbd1,
Srcap, Srebf1, Srek1ip1, Srfbp1, Srgap3, Srgn, Srp19, Srsf1, Srsf10, Srsf3, Srsf4, Srsf7, Ss18, Ssb, Ssbp2, Ssh1, Ssh2, Ssna1, Ssr1, Ssr3, Ssr4, St6gal1, St7, St8sia6, Stab1,
Stag1, Stag2, Stam2, Stambp, Stambpl1, Stat1, Stat2, Stat4, Stat5b, Stau2, Stbd1, Stc1, Stc2, Steap2, Stim1, Stim2, Stk17b, Stk24, Stk35, Stk38, Stk38l, Stk39, Stradb, Strip1, Strn3,
Stt3a, Stx12, Stx16, Stxbp1, Stxbp5, Sub1, Sucla2, Suclg2, Suco, Sugt1, Sult2a8, Sumo3, Supt16, Supt20, Supt6, Surf2, Surf4, Susd6, Suz12, Sv2b, Svil, Svop, Swap70, Swt1, Syap1,
Syn2, Syncrip, Syne1, Syngr2, Syngr3, Synj1, Synpr, Synrg, Sypl1, Tab2, Tab3, Tada2a, Taf1, Taf10, Taf7, Taok1, Taok3, Tap2, Tardbp, Tars2, Tasl, Tasor, Tasor2, Tasp1, Tax1bp1,
Tbc1d1, Tbc1d10a, Tbc1d10b, Tbc1d14, Tbc1d15, Tbc1d16, Tbc1d22b, Tbc1d23, Tbc1d31, Tbc1d4, Tbc1d8b, Tbca, Tbcel, Tbl1xr1, Tbl2, Tceanc2, Tcerg1, Tcf25, Tcf4, Tcf7, Tcirg1, Tcp11l2, Tecr, Tenm3, Tent2,
Tent4b, Tent5a, Tent5c, Tepsin, Terf1, Tes, Tet1, Tet2, Tet3, Tex10, Tex2, Tex261, Tfam, Tfdp1, Tfg, Tfip11, Tfrc, Tgfbr1, Tgfbr3, Tgm2, Thada, Thbd, Thbs1, Themis, Thoc2,
Tial1, Tiam1, Timm17a, Timm22, Timp3, Tiparp, Tipin, Tiprl, Tirap, Tlcd3a, Tlcd4, Tle4, Tlk1, Tlk2, Tln1, Tm6sf1, Tm9sf1, Tm9sf2, Tm9sf3, Tm9sf4, Tmcc1, Tmco1, Tmco4, Tmed1, Tmed3,
Tmed7, Tmeff1, Tmem106b, Tmem108, Tmem109, Tmem115, Tmem123, Tmem131, Tmem131l, Tmem135, Tmem144, Tmem151b, Tmem168, Tmem170, Tmem170b, Tmem179b, Tmem18, Tmem181a, Tmem209, Tmem216, Tmem220, Tmem229a, Tmem245, Tmem258, Tmem26,
Tmem260, Tmem33, Tmem38a, Tmem39b, Tmem50a, Tmem50b, Tmem59, Tmem60, Tmem64, Tmem65, Tmem68, Tmem80, Tmem87a, Tmem87b, Tmem98, Tmod2, Tmpo, Tmprss6, Tmx1, Tmx3, Tmx4, Tnfaip1, Tnfaip3, Tnfrsf10b, Tnfrsf8,
Tnfsf8, Tnik, Tnip1, Tnks, Tnks2, Tnni3k, Tnnt2, Tnpo1, Tnrc6a, Tnrc6b, Tnrc6c, Tns1, Tns3, Tob1, Tob2, Tom1l2, Tomm40l, Tomm70a, Top2a, Top2b, Topors, Tor1aip2, Tor1b, Tor3a, Tox,
Tox3, Tpcn1, Tpd52l2, Tpi1, Tpm4, Tpp2, Tpr, Tprkb, Tra2a, Trabd2b, Traf1, Traf3, Traf3ip2, Trak2, Tram1, Trap1, Trappc1, Trappc13, Trappc14, Trappc8, Trib1, Trim12c, Trim24, Trim35, Trim36,
Trim37, Trim44, Trim72, Trio, Trip11, Trip12, Trip13, Trmt10a, Trmt11, Trmt6, Trnt1, Trp53inp1, Trp53inp2, Trpm7, Trps1, Trrap, Trub1, Tsc1, Tsc22d2, Tshz1, Tsn, Tspan12, Tspan3, Tspan9, Tspyl1,
Ttc14, Ttc38, Ttc39b, Ttll4, Ttn, Ttr, Tuba1a, Tuba4a, Tube1, Tubgcp2, Tubgcp3, Tubgcp4, Tubgcp5, Tusc3, Tut4, Tut7, Twf1, Twsg1, Txk, Txndc11, Txndc16, Txnl1, Txnrd3, Tymp, U2af1,
U2surp, Uba1, Uba6, Ubap1, Ubap2, Ubap2l, Ubash3b, Ube2b, Ube2d3, Ube2f, Ube2g1, Ube2j1, Ube2r2, Ube2w, Ube2z, Ube3a, Ube3c, Ube4a, Ube4b, Ubfd1, Ubl3, Ubn1, Ubn2, Ubp1, Ubqln1,
Ubr1, Ubr2, Ubr3, Ubr4, Ubr5, Uchl3, Ucp2, Ufsp2, Ugcg, Ugdh, Uggt1, Ugt1a6b, Ugt2b35, Ugt2b36, Ugt3a1, Ugt8a, Uhmk1, Uhrf2, Ulk1, Umps, Unc119b, Unc50, Unc5c, Unc93b1, Ung,
Unk, Upb1, Upf1, Uqcc6, Uqcr10, Uqcrc2, Urb2, Urod, Usb1, Uso1, Usp1, Usp13, Usp14, Usp15, Usp2, Usp21, Usp22, Usp24, Usp25, Usp28, Usp3, Usp31, Usp32, Usp34, Usp37,
Usp38, Usp4, Usp40, Usp45, Usp47, Usp48, Usp49, Usp6nl, Usp9x, Uspl1, Utp14b, Utp20, Utrn, Uty, Uxs1, Vamp2, Vamp4, Vapa, Vash2, Vat1, Vav3, Vcl, Vcp, Vcpip1, Vdac1,
Vegfa, Vezf1, Virma, Vma21, Vopp1, Vps13a, Vps13c, Vps13d, Vps16, Vps18, Vps26b, Vps33a, Vps35, Vps37a, Vps4b, Vps50, Vps54, Vrk2, Vti1b, Vwa5a, Wac, Wapl, Washc4, Washc5, Wasl,
Wbp11, Wbp1l, Wbp2, Wbp4, Wdfy1, Wdfy3, Wdr1, Wdr11, Wdr18, Wdr20, Wdr26, Wdr3, Wdr37, Wdr45, Wdr45b, Wdr48, Wdr7, Wdr75, Wdr76, Wdr82, Wipf1, Wipf3, Wipi1, Wnk1, Wnk3,
Wrn, Wwc1, Wwp1, Wwtr1, Xab2, Xbp1, Xiap, Xirp1, Xkr5, Xpnpep3, Xpo1, Xpo4, Xpo5, Xpo6, Xpot, Xpr1, Xrcc4, Xrn1, Xrn2, Xylb, Yaf2, Yap1, Yes1, Yipf5, Yipf6,
Yod1, Ypel2, Ypel4, Ypel5, Ythdc1, Ythdc2, Ythdf1, Ythdf3, Ywhab, Ywhag, Ywhaz, Yy1, Zap70, Zbed6, Zbtb1, Zbtb10, Zbtb11, Zbtb18, Zbtb20, Zbtb21, Zbtb25, Zbtb34, Zbtb38, Zbtb39, Zbtb4,
Zbtb41, Zbtb44, Zbtb7a, Zc3h12d, Zc3h13, Zc3h15, Zc3h6, Zcchc14, Zcchc2, Zcchc3, Zcchc8, Zcchc9, Zdhhc17, Zdhhc20, Zdhhc21, Zdhhc5, Zdhhc6, Zdhhc9, Zeb1, Zeb2, Zfand5, Zfand6, Zfat, Zfc3h1, Zfhx3,
Zfhx4, Zfp106, Zfp142, Zfp143, Zfp148, Zfp207, Zfp236, Zfp26, Zfp280b, Zfp280c, Zfp280d, Zfp281, Zfp292, Zfp318, Zfp326, Zfp36l1, Zfp382, Zfp395, Zfp407, Zfp420, Zfp422, Zfp451, Zfp507, Zfp516, Zfp518a,
Zfp521, Zfp560, Zfp606, Zfp644, Zfp652, Zfp654, Zfp655, Zfp687, Zfp710, Zfp746, Zfp748, Zfp758, Zfp770, Zfp800, Zfp820, Zfp827, Zfp831, Zfp871, Zfp91, Zfp938, Zfp943, Zfp984, Zfx, Zfyve1, Zfyve16,
Zfyve26, Zhx1, Zkscan3, Zmat3, Zmiz1, Zmym1, Zmym2, Zmym4, Zmym5, Zmynd11, Zmynd8, Znfx1, Znrf1, Zranb1, Zranb3, Zrsr1, Zrsr2, Zswim7, Zswim8, Zwilch, Zxdc, Zyg11a, Zyg11b, Zzef1, Zzz3

Targets supported by HITS-CLIP, Western Blot (1):
- Lrp6 (low density lipoprotein receptor-related protein 6)

Targets supported by HITS-CLIP, Western Blot, qPCR (1):
- Runx2 (runt related transcription factor 2)

Targets supported by HITS-CLIP, qCLASH (11):
- Appbp2 (amyloid beta precursor protein binding protein 2)
- Atosa (atos homolog A)
- Gnai2 (G protein subunit alpha i2)
- Kbtbd7 (kelch repeat and BTB (POZ) domain containing 7)
- Kdm2a (lysine (K)-specific demethylase 2A)
- Map3k5 (mitogen-activated protein kinase kinase kinase 5)
- Ppid (peptidylprolyl isomerase D (cyclophilin D))
- Ranbp6 (RAN binding protein 6)
- Sbf1 (SET binding factor 1)
- St8sia4 (ST8 alpha-N-acetyl-neuraminide alpha-2,8-sialyltransferase 4)
- Tmem165 (transmembrane protein 165)

Targets supported by Western Blot, qPCR (2):
Sp7, Alpl

Targets supported by qCLASH (7):
- Rnf168 (ring finger protein 168)
- Sppl3 (signal peptide peptidase 3)
- Bckdhb (branched chain ketoacid dehydrogenase E1, beta polypeptide)
- Taf2 (TATA-box binding protein associated factor 2)
- Tcp1 (t-complex protein 1)
- Saal1 (serum amyloid A-like 1)
- Pax5 (paired box 5)

Targets supported by qPCR (2):
- Bglap (bone gamma carboxyglutamate protein)
- Ibsp (integrin binding sialoprotein)
